# hsa-miR-944

Organism: Homo sapiens
Source: Harmonizome dataset TargetScan Predicted Conserved microRNA Targets
Set type: microRNA
Association: target gene-microRNA associations predicted using conserved miRNA seed sequences
Measurement: association by computational motif search

microRNA 944. microRNAs (miRNAs) are short (20-24 nt) non-coding RNAs that are involved in post-transcriptional regulation of gene expression in multicellular organisms by affecting both the stability and translation of mRNAs. miRNAs are transcribed by RNA polymerase II as part of capped and polyadenylated primary transcripts (pri-miRNAs) that can be either protein-coding or non-coding. The primary transcript is cleaved by the Drosha ribonuclease III enzyme to produce an approximately 70-nt stem-loop precursor miRNA (pre-miRNA), which is further cleaved by the cytoplasmic Dicer ribonuclease to generate the mature miRNA and antisense miRNA star (miRNA*) products. The mature miRNA is incorporated into a RNA-induced silencing complex (RISC), which recognizes target mRNAs through imperfect base pairing with the miRNA and most commonly results in translational inhibition or destabilization of the target mRNA. The RefSeq represents the predicted microRNA stem-loop. [provided by RefSeq, Sep 2009] (NCBI Entrez Gene Database, 100126340)

Genes (785):
DLGAP1, SP5, USF3, NPEPPS, PJA2, SLC35A3, SHANK3, OSBP, SLC35A5, SUSD6, KCNJ5-AS1, SULT6B1, TMEM243, MRPS5, RFX4, TAF4B, TSC22D4, RGS14, OTOA, LSAMP, ZMYM6, RBM22, HS3ST3B1, LZIC, BKGD,
ATXN7, AREG, LIG1, CHMP7, CYP39A1, HOXB5, NKD1, PTPN20, USP34, GABARAPL2, EXT1, ZDBF2, CNNM1, SUSD5, ABHD16A, BCL2L2, KCNT2, HOXC8, CEP135, WAPL, SETD5, CCL8, DPYSL2, AHCTF1, FBN1,
SLC12A5, NCOA6, C1orf146, C1orf21, NSUN3, ADCY5, KCNH2, PLPPR5, ZPLD1, STXBP1, TMPRSS11E, CISH, NEXN, MIX23, KDM5B, KHDRBS2, ZBTB7B, DNAAF6, HCN4, BDNF, ZNF655, GID4, LRCH2, TEKTL1, ETFRF1,
MYH15, NSRP1, SLC41A2, FZD3, B3GNT5, KL, BNIP3, BHLHE41, GBP3, CAMSAP3, GPATCH1, ORC4, UVRAG, PRDM8, CREG1, MBTD1, GJB2, UPP2, ZNF713, LRP2, KAT2B, CDC7, WASF2, MRPS30, VAMP4,
COL1A1, TPD52L3, TRAPPC13, SS18L2, SPAST, BAZ2A, AXIN2, C11orf58, TMA16, ACTR1B, LRRC8C, SLMAP, FAM8A1, CAMK2G, IL22, PANK1, PRKCH, FSHR, LATS1, TMEM135, LRRC42, SLC12A1, KLHL23, ADAMTS19, ATG2B,
PTPN9, LY75, TBR1, PNPLA8, PHOSPHO2-KLHL23, CD72, COG3, CLINT1, HELZ, PAIP2B, BRIP1, REV1, LSM12, MME, ERAP1, ORC1, TAC1, POR, TMEM106B, AP4E1, INHBB, ARHGAP20, CRACDL, ZNF710, NDUFAF3,
USP8, PITPNB, FAM199X, DIS3, ZFPM2, TRDMT1, TMEM65, CSRNP3, PDPK1, PCBP1, JRKL, SGCB, USP6, FHDC1, EPC2, LRP1, HMGXB4, IL15, GMPPB, ABCA5, SLC12A2, DNAJC12, SPOP, THBS1, AUH,
DCUN1D4, ETS2, SP8, STARD13, MID1, GAS1, CBLB, ATN1, INPP5A, KIAA1549, ETV6, ING2, ADARB1, DICER1, MREG, GCNT1, CAPN6, CCDC50, KBTBD7, DIP2B, FANCA, SEMA3A, ZNF750, C5orf24, RETREG2,
PHACTR4, FRS3, RHOBTB3, JAG1, MRE11, ZDHHC21, LPIN2, GABARAPL1, PABPC5, PDLIM5, GATA2, MSH3, TBCCD1, POGLUT1, HNRNPA2B1, NEFM, PDP2, NEUROD1, TCF3, TCHHL1, MMP14, EYA4, RIOX2, DRD1, KBTBD6,
CFAP91, TMEM237, ZNF385D, HIRA, DLL4, CMPK2, MAP4K3, ARPP21, SCAF8, KDM7A, ZNF608, SORBS1, CCM2, ADGRL2, ELAVL1, TSHZ1, SIAH1, SLC25A27, RAPGEF2, HNF4G, TCHH, CMTM4, WDR76, JCHAIN, EPB41L1,
GAS6, ACVR2B, ZDHHC5, EEF1AKMT2, WDR20, RNF138, SPATA6L, GRM7, CCSER2, FANCE, TMED7, RSU1, BBS9, BHLHE40, CYRIA, PRKAA1, UBFD1, ZC2HC1A, CUL2, NUP153, GOLGA2, CALML4, C21orf91, SCD, ADCY1,
SMIM21, CECR2, BRCA1, ZNF697, ZFYVE16, LRIT3, ATXN1L, PDE10A, AASS, PTPN11, LYPLAL1, PBX3, SORCS3, SLITRK2, FDX1, KLHL15, THEMIS, TMX3, C5orf47, TOM1L1, ZNF212, ZNF536, DCLK2, CCBE1, GALNT15,
CTBP1, NFS1, GRIA4, SLC38A1, DCUN1D3, NEDD1, KIAA0408, TBX18, RERE, PLCH1, EN2, APPL1, SMAD3, CSPP1, MIGA1, SRRM1, GATA6, LIMS1, KTN1, ITPR2, OTUD6B, LRP8, ADH5, PPM1A, ANO6,
PRELID2, SPIN1, GAL3ST3, HSPE1-MOB4, UBE2K, SLC13A1, PDS5A, CCNJ, MOB4, PAK2, SATB1, SIX4, HMBOX1, JMJD1C, PNRC1, ATP1B1, ZZZ3, MTDH, TMEM63B, ADAMTSL1, KCNV1, SHTN1, ATP2B1, ATP6V0A2, SBSPON,
RAPGEF5, HLA-DQB1, PARD6B, MRPL45, GLO1, OPCML, EDEM3, AEBP2, HIGD1A, SLC4A2, NETO1, ABCB11, GPR88, MEGF10, CASK, NCAPG, SMU1, BMPR2, PHF19, PI15, C2CD5, PDSS2, ERC1, EN1, NOVA1,
DLG2, TSC22D2, MEF2D, TLK2, SLCO4C1, ATP7A, STK33, RPP30, RABGEF1, SNX27, SLC6A15, LURAP1L, MATN3, SAR1B, FNIP1, HLTF, ABCF2, PRDM1, KLF4, CDC14B, RASAL2, GFPT1, TRAF3, WNT1, RMND5A,
CDCP1, IFT80, SENP6, NSD2, DPP9, AKAP19, VEGFA, DCUN1D5, ZNF276, FZD8, NSG1, STX2, TMEM182, SLC32A1, NPAS3, NCOA2, TCF4, GSAP, CPEB2, HSDL2, CDK6, EXPH5, GDF6, DCTD, CHM,
SNX18, PLXNA4, RAD23B, RTL3, TRAPPC8, SPATS2, HMGB1, ASAP2, TRERF1, NIPBL, ASPRV1, EIF4G2, BEND4, BTBD3, CALB1, TRIM32, PCNX1, OSGIN2, LINGO1, CTCFL, MAFB, SRSF10, CNTD1, SASH1, TMEM267,
PATZ1, ADGRG4, CYLD, ERO1B, SP7, TRIL, ST3GAL2, HNRNPDL, PLEKHG3, ERICH3, MAP3K13, SCRN3, PHIP, UNC45B, BCL11B, CUL3, MBLAC2, SRGAP1, DYRK1A, VEZF1, CPEB4, CELF1, KLF12, MTCL2, HOOK3,
CCN1, JCAD, KIF1A, ADO, DUSP5, PUM1, NR3C2, ZNRF3, APAF1, RPGRIP1L, FLT1, SEC24A, AKAP5, YAF2, BCL11A, HIVEP1, FLI1, VTI1A, LDLRAD4, GLIS3, ARHGAP18, CHORDC1, STAM2, DPH6, CCDC178,
BACH1, TMEM184A, RBBP9, TMEM178B, STEAP2, SLC30A5, HECW2, GUF1, BCAP29, SCRT2, PRRG3, TOB2, SNX9, GALNT7, RND2, GATAD2B, ZNF507, AP1S3, ARID4B, PAPPA, NLK, ATXN7L1, FOXP1, ACOX1, DLGAP2,
IKZF2, DZIP3, CLDN10, RPS6KA3, INTS2, BUB3, GXYLT1, XRCC4, S100PBP, GRAMD4, DENND1B, THRA, STK24, ANK3, MYSM1, APC, CCDC186, RBBP5, SYT11, HRH4, RAD51D, SPTLC1, RALGPS2, PAM, NEO1,
CD83, CYYR1, CSMD1, RASSF8, GPCPD1, HTR1F, SMC5, WIPF3, SSPN, RBM27, MAP3K2, ELAVL3, RAB33B, SMIM17, KIAA1671, TMEM64, ZDHHC17, MRPL42, PRKCA, AKAP6, MMGT1, MYEF2, MAB21L1, SESTD1, MACC1,
ENAH, GGACT, AGPS, PHTF2, PAX6, GYPA, ZFHX4, GK, TLR4, VPS13C, CAPN7, G2E3, ATXN7L3B, METTL15, RBMS3, CHIC1, EIF4E, MEX3A, POF1B, NCOA1, AMOT, ACSL4, ANGPT2, HNMT, MYLK3,
ZBTB38, GPR180, ZBTB21, TFEC, NPY2R, USP31, LRRTM2, KRIT1, NOL4L, TMEM26, RAD1, TMEM50B, NEUROD4, GPAM, C5orf63, ZMYND11, TTC28, GPR155, PHLPP2, IGF1R, MAPK1IP1L, VGLL3, SEMA6A, NREP, TBCEL,
INO80D, DGKB, ANTXR2, ERMN, CA7, GRID1, ST18, TLL2, CHD9, IL20RA, PRDM16, PRICKLE2, UBL3, NECAB3, SOS1, PELI2, PRR23C, SRRM4, PPP3CA, BCLAF3, MARCHF9, ZNF236, TMEM260, ZBTB40, ENPEP,
MIER1, TFRC, DCX, MAF, HUNK, NHLH2, CYBRD1, SGMS2, SETD1B, ERG, SC5D, ZBTB41, ZNF148, ASB11, NF1, FAM91A1, RCOR1, TRPS1, PUM2, AK4, MBNL1, BACH2, PGM3, EPB41L4B, UBE2G1,
DDX5, SMAD2, SLC44A1, CHST11, COL4A4, GJC1, SRSF12, NSUN4, MAFG, SEPSECS, BET1, VAMP2, RAB6B, UBXN7, EXOC5, ITGAV, PARVA, MEGF9, PTGER3, FEM1C, CNGB3, PRTG, PTP4A1, NRK, UBTD2,
SPRY4, METTL8, ELK4, LIMCH1, CCDC141, FAM117B, GAB1, BBX, FAT3, DCC, RPS6KA6, ZNF81, DIO2, ARHGAP5, CAMK2D, MLH3, MTCL3, RAB22A, SOCS4, ADAMTS5, POU2F1, MIER3, PDK3, MCTS1, ATP2B2,
PHF14, POLR2M, PALM2AKAP2, PPP1R16B, ATXN3, CDKN2B, LRRC58, AAK1, ZNF516, PTPRB, PURB, C2orf68, LOX, NYAP2, EPHA8, PPP1CB, EHF, NFYA, SFMBT2, NAA50, DYRK2, UBR1, UBN2, MTPN, GFRA1,
TFAP2B, GABRB2, CREB5, ITGB8, PKIA, RORA, ZC3H12C, TMEM47, BCAT1, NCEH1, MGA, TMEM236, SECISBP2L, UCHL5, U2SURP, PTPN14, ENTPD7, SV2B, FOXN3, NEGR1, PRKCE, ASPNAT, LRAT, PITPNM3, FKBP5,
C11orf87, PPARGC1A, EPHA7, ESRRG, PABPC4L, SLC4A7, DOK6, ARHGAP26, DCLK1, SHANK2

Link: http://www.targetscan.org/cgi-bin/targetscan/vert_70/targetscan.cgi?mirg=hsa-miR-944
